Organism: Xenopus laevis
Source: Alliance of Genome Resources disease annotations
Evidence codes: IEA electronic annotation

Associated genes (8):
- dnajc12.S (DnaJ heat shock protein family (Hsp40) member C12 S homeolog): implicated via orthology, IEA based on DNAJC12 (Hsa)
- pah.S (phenylalanine hydroxylase S homeolog): implicated via orthology, IEA based on PAH (Hsa)
- qdpr.L (quinoid dihydropteridine reductase L homeolog): implicated via orthology, IEA based on QDPR (Hsa)
- pts.S (6-pyruvoyltetrahydropterin synthase S homeolog): implicated via orthology, IEA based on PTS (Hsa)
- qdpr.S (quinoid dihydropteridine reductase S homeolog): implicated via orthology, IEA based on QDPR (Hsa)
- pah.L (phenylalanine hydroxylase L homeolog): implicated via orthology, IEA based on PAH (Hsa)
- dnajc12.L (DnaJ heat shock protein family (Hsp40) member C12 L homeolog): implicated via orthology, IEA based on DNAJC12 (Hsa)
- pts.L (6-pyruvoyltetrahydropterin synthase L homeolog): implicated via orthology, IEA based on PTS (Hsa)

Further genes annotated to more specific terms (4):
gch1.L, pcbd1.S, gch1.S, pcbd1.L

Disease: phenylketonuria
An amino acid metabolic disorder that is characterized by a mutation in the gene for the hepatic enzyme phenylalanine hydroxylase (PAH), rendering it nonfunctional.
Identifier: DOID:9281
Synonyms: atypical phenylketonuria; atypical PKU; BH4 deficiency; classical phenylketonuria; Folling's disease; Folling Disease
Parent terms: is a Metabolic Brain Diseases, Inborn; is a amino acid metabolic disorder
Child terms with annotated genes: BH4-deficient hyperphenylalaninemia C (2); BH4-deficient hyperphenylalaninemia D (2); BH4-deficient hyperphenylalaninemia A (2); BH4-deficient hyperphenylalaninemia B (2)
